# Bronchial Vessel 2 CL0002328

Organism: Homo sapiens
Source: Enrichr library Azimuth Cell Types 2021
Set type: marker genes of a cell type
Resource: https://azimuth.hubmapconsortium.org/

Genes (10):
ARID5A, CD200, EMP1, ESAM, ITPRIP, LPAR6, RGCC, SOCS3, SOX17, TM4SF1
